prazosin
Homo sapiens, DSigDB

Evidence: approved drug, PubChem bioassay activity

Targets (21):
- ADORA3 (adenosine A3 receptor): IC50 0.00086 uM
- ADRA1A (adrenoceptor alpha 1A): Ki 0.00051 uM; Ki 0.000589 uM; Ki 0.00186 uM
- ADRA1B (adrenoceptor alpha 1B): Ki 0.00032 uM; Ki 0.00794 uM
- ADRA1D (adrenoceptor alpha 1D): Ki 0.00032 uM; Ki 0.000457 uM; IC50 0.000656 uM; IC50 0.00088 uM
- ADRA2A (adrenoceptor alpha 2A): Ki 2.133 uM; IC50 2.638 uM
- ADRA2B (adrenoceptor alpha 2B): IC50 0.29 uM; Ki 0.365 uM
- ADRA2C (adrenoceptor alpha 2C): Ki 0.095 uM; IC50 0.647 uM
- AR (androgen receptor): Potency 26.8325 uM
- CYP3A4 (cytochrome P450 family 3 subfamily A member 4): Potency 12.5893 uM
- HTR2B (5-hydroxytryptamine receptor 2B): IC50 4.118 uM
- KCNH2 (potassium voltage-gated channel subfamily H member 2): IC50 1.58489 uM; IC50 24.2778 uM
- MMP1 (matrix metallopeptidase 1): IC50 4.036 uM
- MMP9 (matrix metallopeptidase 9): IC50 6.963 uM
- NR1H4 (nuclear receptor subfamily 1 group H member 4)
- SLC22A1 (solute carrier family 22 member 1): IC50 9.9 uM
- SLC22A2 (solute carrier family 22 member 2): IC50 13.6 uM
- SLC47A1 (solute carrier family 47 member 1): IC50 1.6 uM
- SLC47A2 (solute carrier family 47 member 2): IC50 38.4 uM
- STK33 (serine/threonine kinase 33)
- TDP1 (tyrosyl-DNA phosphodiesterase 1): Potency 5.1735 uM; Potency 5.6566 uM; Potency 5.8048 uM; Potency 7.1212 uM
- TP53 (tumor protein p53): Potency 13.3332 uM
